Organism: Danio rerio
Source: Alliance of Genome Resources disease annotations
Evidence codes: IEA electronic annotation

Associated genes (15):
- acta1a (actin alpha 1, skeletal muscle a): implicated via orthology, IEA based on ACT1 (Sce)
- acta1b (actin alpha 1, skeletal muscle b): implicated via orthology, IEA based on ACT1 (Sce)
- acta2 (actin alpha 2, smooth muscle): implicated via orthology, IEA based on ACT1 (Sce)
- actb1 (actin, beta 1): implicated via orthology, IEA based on ACT1 (Sce)
- actb2 (actin, beta 2): implicated via orthology, IEA based on ACT1 (Sce)
- actc1b (actin alpha cardiac muscle 1b): implicated via orthology, IEA based on ACT1 (Sce)
- actc2 (actin, alpha, cardiac muscle 2): implicated via orthology, IEA based on ACT1 (Sce)
- acte1 (actin, epsilon 1): implicated via orthology, IEA based on ACT1 (Sce)
- myh11a (myosin, heavy chain 11a, smooth muscle): implicated via orthology, IEA based on MYH11 (Hsa)
- myh11b (myosin, heavy chain 11b, smooth muscle): implicated via orthology, IEA based on MYH11 (Hsa)
- myocd (myocardin): implicated via orthology, IEA based on Myocd (Mmu)
- prdm6 (PR domain containing 6): implicated via orthology, IEA based on PRDM6 (Hsa)
- ptgis (prostaglandin I2 (prostacyclin) synthase): implicated via orthology, IEA based on PTGIS (Hsa)
- sox17 (SRY-box transcription factor 17): implicated via orthology, IEA based on SOX17 (Hsa)
- tfap2b (transcription factor AP-2 beta): implicated via orthology, IEA based on TFAP2B (Hsa); IEA based on TFAP2B (Hsa), Tfap2b (Mmu)

Further genes annotated to more specific terms (1):
- slc25a24 (solute carrier family 25 member 24)

Disease: patent ductus arteriosus
A congenital heart defect characterized by the persistent opening of fetal DUCTUS ARTERIOSUS that connects the PULMONARY ARTERY to the descending aorta (AORTA, DESCENDING) allowing unoxygenated blood to bypass the lung and flow to the PLACENTA. Normally, the ductus is closed shortly after birth.
Identifier: DOID:13832
Synonyms: patency of the ductus arteriosus; PATENT DUCTUS ARTERIOSUS 1; patent ductus arteriosus familial; patent ductus botalli; PDA; PDA1
Parent terms: is a congenital heart disease
Child terms with annotated genes: Fontaine progeroid syndrome (1); Char syndrome (1)
